Gene set: T cell homeostasis (GO:0043029)
Species: Danio rerio
Database: FishEnrichr library GO Biological Process GeneRIF
Set type: genes linked to the term through PubMed papers that mention both

Genes (9):
- ndrg1b (N-myc downstream regulated 1b)
- ctnnb1 (catenin beta 1)
- foxo3b (forkhead box O3b)
- il7r (interleukin 7 receptor)
- tcf7l2 (transcription factor 7 like 2)
- ptenb (phosphatase and tensin homolog B)
- ctnnb2 (catenin, beta 2)
- fam49a
- LOC110438496
